Organism: Homo sapiens
Source: Harmonizome
Statements describing functions of genes distilled from biomedical publications

## gun
Genes: CD207, SLC6A4

## admp
Genes: ACVR2A, SPTSSB

## pde4d2
Genes: PDE4D, PDE7A

## purging
Genes: GHRL, LEP, SHBG, SLC6A4

## ronsema
Genes: MST1, MST1R

## bowmans
Genes: DMP1, LGALS1, TGFBI

## ccn2alphavbeta3
Genes: CCN2, MAPK1, MAPK3, SMAD1

## sg2m
Genes: CCNI, TP53AIP1

## typings
Genes: C4B, CYP21A2

## c2beta
Genes: KCNN4, MCF2, PIK3C2B, PIK3CB, RHOA

## vpreb
Genes: EBF1, RAG1, RAG2, TCF3, VPREB1

## crural
Genes: COL10A1, COL2A1

## genetogene
Genes: BDNF, HLA-DPB1, HLA-DRB1, MIR206, TNF

## ppardependent
Genes: APOBR, UCP3

## osmotically
Genes: NUCLEOLIN, PANX1, TP53, TRPM7

## e1afmediated
Genes: ETV4, PIAS4

## prkcb1
Genes: PRKCB, SERPINF1

## adpmediated
Genes: ENPP4, P2RY12, P2RY2

## ptccontaining
Genes: NCBP1, UPF1

## hae
Genes: ABCB4, CFTR, F12, SERPING1

## fir
Genes: BMI1, FUBP1, FUSE, MYC, PUF60, SF3B1

## alpha1pi
Genes: ELANE, F2, KLF6, SERPINA1, SERPIND1

## orf2p
Genes: NEWENTRY, SAMHD1

## activationtermination
Genes: IL33, PRTN3

## hst
Genes: ERBB2, FGF4, HTN3, MYEOV

## awake
Genes: COMT, CRP, PROC, SELE, SOD1

## hyperadiponectinemia
Genes: ADIPOQ, ADIPOR1, ADIPOR2, NPPB, SERPINE1

## arg306
Genes: F5, PROC

## betahelical
Genes: DCTN6, PLK1

## pard6bpar6
Genes: NCOA3, PARD6B


Collection: GeneRIF Biological Term Annotations
